Structure: lobula layer 3
Species: Drosophila melanogaster
Database: Alliance of Genome Resources curated wild-type expression
Description: Layer of the lobula that is third-most from the second optic chiasm. It contains the arborizations of lobula tangential neuron LT6.
Identifier: FBbt:00003855
Synonyms: lobula layer Lo3
Parent terms: is a lobula layer

Genes expressed here (1):
- ChAT (Choline acetyltransferase): (adult stage, immunohistochemistry) PMID:10441750
